# Shagreen patch

Organism: Homo sapiens
Source: DisGeNET, all sources
Class: Congenital Abnormality

Score 0.1 to 0.3 (8):
- TSC1 (TSC complex subunit 1)
- TSC2 (TSC complex subunit 2)
- COL1A1 (collagen type I alpha 1 chain)
- COL5A1 (collagen type V alpha 1 chain)
- COL5A2 (collagen type V alpha 2 chain)
- IFNG (interferon gamma)
- PTEN (phosphatase and tensin homolog)
- SLC25A24 (solute carrier family 25 member 24)

UMLS: C0432363
